# MP:0002344 abnormal lymph node B cell domain morphology

Organism: Mus musculus
Source: Enrichr library MGI Mammalian Phenotype 2017
Set type: genes associated with a phenotype

Genes (12):
- Bcl3 (B cell leukemia/lymphoma 3)
- Cxcr4 (C-X-C motif chemokine receptor 4)
- Foxp3 (forkhead box P3)
- Nfatc2 (nuclear factor of activated T cells, cytoplasmic, calcineurin dependent 2)
- Nfkb2 (nuclear factor of kappa light polypeptide gene enhancer in B cells 2, p49/p100)
- Pi16 (peptidase inhibitor 16)
- Prkdc (protein kinase, DNA activated, catalytic polypeptide)
- Pten (phosphatase and tensin homolog)
- Socs1 (suppressor of cytokine signaling 1)
- Tnf (tumor necrosis factor)
- Tnfrsf1a (tumor necrosis factor receptor superfamily, member 1a)
- Tnfsf13b (tumor necrosis factor (ligand) superfamily, member 13b)
